positive regulation of DNA-templated DNA replication initiation
Pseudomonas aeruginosa PAO1, Gene Ontology annotations

Any process that activates or increases the frequency, rate or extent of initiation of DNA-dependent DNA replication.

Identifier: GO:0032298
Synonyms: positive regulation of DNA-dependent DNA replication initiation; up regulation of DNA replication initiation; up-regulation of DNA replication initiation; upregulation of DNA replication initiation
Parent terms: is a regulation of DNA-templated DNA replication initiation; is a positive regulation of DNA-templated DNA replication
Regulates: positively regulates DNA replication initiation
Aspect: biological process
Evidence codes: IBA biological aspect of ancestor

Genes annotated directly (2):
- holC (DNA polymerase III subunit chi): involved in, IBA
- PA4425 (phosphoheptose isomerase): involved in, IBA
